GO term: negative regulation of locomotion
Species: Caenorhabditis elegans
Database: Gene Ontology annotations
Description: Any process that stops, prevents, or reduces the frequency, rate or extent of locomotion of a cell or organism.
Identifier: GO:0040013
Synonyms: down regulation of locomotion; down-regulation of locomotion; downregulation of locomotion
Parent terms: is a regulation of locomotion; is a negative regulation of biological process
Regulates: negatively regulates locomotion
Child terms with annotated genes: negative regulation of chemotaxis (4); negative regulation of locomotion involved in locomotory behavior (6); negative regulation of cell motility (13)
Aspect: biological process
Evidence codes: IDA direct assay; IMP mutant phenotype; NAS non-traceable author statement

Genes annotated directly (10):
- ahr-1 (Aryl hydrocarbon receptor protein 1): involved in, IMP PMID:25255223
- dgk-1 (Diacylglycerol kinase): involved in, IMP PMID:10677040
- eat-16 (RGS domain-containing protein;Regulator of G-protein signaling 7): involved in, IMP PMID:10421631
- flp-7 (TPMQRSSMVRF-amide 2): involved in, IDA PMID:11087928
- gpb-1 (Guanine nucleotide-binding protein subunit beta-1;WD_REPEATS_REGION domain-containing protein): involved in, IMP PMID:8752216
- lury-1 (LURY-1-2): involved in, IMP PMID:28847365
- npr-22 (Neuropeptide receptor 22): involved in, IDA PMID:28847365
- pde-4 (Phosphodiesterase;putative 3',5'-cyclic-AMP phosphodiesterase pde-4): involved in, IMP PMID:16624912
- stn-1 (Syntrophin-1): involved in, IMP PMID:14499607
- unc-32 (V-type proton ATPase 116 kDa subunit a 1): involved in, NAS PMID:11110798

Further genes annotated to more specific terms (23):
egl-20, D1081.4, nsun-5, dop-2, swan-1, rpm-1, blmp-1, clec-38, rap-2, D1081.12, mig-39, vab-8, cat-2, rig-6, vab-3, pdr-1, abl-1, rap-3, dat-1, nsun-1, unc-40, slt-1, srgp-1
